Organism: Homo sapiens
Source: Probes & Drugs

Targets (5):
- KCTD16 (potassium channel tetramerization domain containing 16): antagonist; biochemical pActivity 8.7
- GABBR1 (gamma-aminobutyric acid type B receptor subunit 1): antagonist; biochemical pActivity 8.7
- KCTD12 (potassium channel tetramerization domain containing 12): antagonist; biochemical pActivity 8.7
- GABBR2 (gamma-aminobutyric acid type B receptor subunit 2): antagonist; biochemical pActivity 8.7
- KCTD8 (potassium channel tetramerization domain containing 8): antagonist; biochemical pActivity 8.7

Compound: CGP 62349
